Organism: Saccharomyces cerevisiae S288C
Source: Gene Ontology annotations
Aspect: biological process
Evidence codes: IBA biological aspect of ancestor; IMP mutant phenotype

Genes annotated directly (9):
- ASM4 (FG-nucleoporin ASM4): involved in, IMP PMID:18258809
- NUP100 (FG-nucleoporin NUP100): involved in, IMP PMID:18258809
- NUP120 (Nup120p): involved in, IMP PMID:18258809; IBA
- NUP133 (Nup133p): involved in, IMP PMID:18258809
- NUP188 (Nup188p): involved in, IMP PMID:18258809
- NUP2 (nucleoporin NUP2): involved in, IMP PMID:18258809
- NUP42 (FG-nucleoporin NUP42): involved in, IMP PMID:18258809; IMP PMID:9353254; IMP PMID:9353255
- NUP60 (FG-nucleoporin NUP60): involved in, IMP PMID:18258809; IBA
- NUP84 (Nup84p): involved in, IMP PMID:18258809

GO term: mRNA export from nucleus in response to heat stress
The directed movement of mRNA from the nucleus to the cytoplasm during a heat stimulus, a temperature stimulus above the optimal temperature for the organism; in particular, a process that enables an organism withstand exposure to temperatures that would otherwise lethally impair poly(A)+ mRNA-nucleus export.
Identifier: GO:0031990
Synonyms: mRNA export from cell nucleus during heat stress
Parent terms: is a mRNA export from nucleus; is a cellular response to heat; is a response to nitrogen compound
